Organism: Schizosaccharomyces pombe
Source: PomBase single-locus phenotype annotations

Genes whose perturbation gives this phenotype (1):
- aal1 (ncRNA): aal1+ (wild_type, Overexpression, Other) PMID:39358553

Phenotype: decreased cytosolic ribosome content
A cellular phenotype observed in the vegetative growth phase of the life cycle in which the total cytosolic ribosome content (monosomes + polysomes) in a cell is lower than normal.
Identifier: FYPO:0008324
Parent terms: is a altered level of macromolecular complex during vegetative growth
